testosterone dehydrogenase (NADP+) activity
Macaca mulatta, Gene Ontology annotations

Catalysis of the reaction: NADP+ + testosterone = NADPH + H+ + androst-4-ene-3,17-dione.

Identifier: GO:0047045
Parent terms: is a 17-beta-hydroxysteroid dehydrogenase (NADP+) activity
Aspect: molecular function
Evidence codes: IBA biological aspect of ancestor; IEA electronic annotation; ISS sequence or structural similarity

Genes annotated directly (2):
- AKR1C1 (aldo-keto reductase family 1, member C1 (dihydrodiol dehydrogenase 1; 20-alpha (3-alpha)-hydroxysteroid dehydrogenase)): enables, ISS
- HSD17B3 (hydroxysteroid 17-beta dehydrogenase 3): enables, IBA; IEA

Genes annotated directly: enables, IEA (4):
- HSD17B6 (hydroxysteroid 17-beta dehydrogenase 6)
- HSD17B12 (hydroxysteroid 17-beta dehydrogenase 12)
- SRD5A2 (steroid 5 alpha-reductase 2)
- LOC711440 (aldo-keto reductase family 1 member C3)
